Granular cells, Yolk sac
Homo sapiens, singleCellBase

Subtypes: Granulocyte monocyte progenitors
Papers: Deciphering human macrophage development at single-cell resolution
Tissue: Yolk sac

Markers, PMID 32499656 (3):
- LYZ (lysozyme)
- MPO (myeloperoxidase)
- MYB (MYB proto-oncogene, transcription factor)
